H2L
Caenorhabditis elegans, WormBase anatomy annotations

Seam hyopdermal cell, postemb. blast cell, L1 deirid socket

Identifier: WBbt:0004764
Parent terms: is a seam cell; is a embryonic cell; is a H cell

Genes expressed here (15):
- nhr-168 (Nuclear Hormone Receptor family): WBPaper00005281
- hbl-1 (C2H2-type domain-containing protein;Hunchback-like protein): WBPaper00003392
- mab-5 (Homeobox protein mab-5): uncertain, WBPaper00001639
- peb-1 (FLYWCH-type zinc finger-containing protein peb-1): WBPaper00024643
- ceh-16 (Homeobox protein engrailed-like ceh-16): WBPaper00040986; WBPaper00024903
- die-1 (C2H2-type domain-containing protein): WBPaper00040986
- lin-14 (Protein lin-14): WBPaper00001137; WBPaper00001468
- cye-1 (G1/S-specific cyclin-E): WBPaper00005708
- egl-18 (Putative transcription factor egl-18): WBPaper00042342
- W06H8.6 (BHLH domain-containing protein): uncertain, WBPaper00029109
- ceh-13 (Homeobox protein ceh-13): WBPaper00003508
- cdh-3 (Cadherin-3): WBPaper00002636
- rnt-1 (Runt-related transcription factor rnt-1): WBPaper00026868
- lon-3 (Cuticle collagen lon-3): WBPaper00005272
- lin-22 (Helix-loop-helix protein lin-22): WBPaper00053295
